# L-histidine catabolic process

Organism: Sus scrofa
Source: Gene Ontology annotations
Aspect: biological process
Evidence codes: IBA biological aspect of ancestor; IC inferred by curator; IEA electronic annotation

The chemical reactions and pathways resulting in the breakdown of L-histidine.

Genes annotated directly (5):
- AMDHD1 (amidohydrolase domain containing 1): involved in, IEA; IBA
- FTCD (formimidoyltransferase cyclodeaminase): involved in, IC PMID:2572277
- HAL (histidine ammonia-lyase): involved in, IEA; IBA
- HDC (histidine decarboxylase): involved in, IBA; IEA
- UROC1 (urocanate hydratase 1): involved in, IBA; IEA

Identifier: GO:0006548
Synonyms: histidine breakdown; histidine catabolism; histidine degradation
Parent terms: is a amino acid catabolic process; is a aromatic amino acid catabolic process; is a imidazole-containing compound catabolic process; is a proteinogenic amino acid catabolic process
